GO term: interleukin-8 binding
Species: Rattus norvegicus
Database: Gene Ontology annotations
Description: Binding to interleukin-8.
Identifier: GO:0019959
Synonyms: IL-8 binding
Parent terms: is a C-X-C chemokine binding
Aspect: molecular function
Evidence codes: IEA electronic annotation; ISO sequence orthology

Genes annotated directly (3):
- Cxcr1 (C-X-C motif chemokine receptor 1): enables, ISO
- Cxcr2 (C-X-C motif chemokine receptor 2): enables, IEA; ISO
- A2m (alpha-2-macroglobulin): enables, ISO
